# Gdt, Thymus

Organism: Homo sapiens
Source: singleCellBase
Tissue: Thymus

Markers, PMID 32079746 (20):
TESPA1 SEMA4D FCGRT SH3BP5 ID3 MYL6B CCR9 CD247 TRGC2 ANXA1 MLLT11 SMPD3 TLE5 TRDC LAT TDG LIMD2 SELL ARL4C RTKN2

Papers: A cell atlas of Human thymic development defines T cell repertoire formation
